Kinase: FGFR1 (fibroblast growth factor receptor 1)
Species: Homo sapiens
Database: KEA3, PhosD.All library
Content: substrates predicted by PhosD

Predicted substrates (309):
CDK7, GRB14, CD79A, WNK1, FCGR2B, GAB1, MTA1, FLNB, LYN, PALS2, SH3RF2, FUS, DYRK1A, CHD3, PDK1, TRIP6, DNM1, STK11, CSNK1G2, SOS2, NPHP1, VCAM1, IBTK, HNRNPH3, S100P,
EGFR, ALK, STK24, ATR, HSP90AB1, CDK4, PAK2, SOCS7, RPS6KA3, IRS2, FYB1, ADNP, FES, PRKAR1B, ABL2, PLEC, PKN1, PTPN11, PXN, RIN3, PRKACB, PDK2, TEC, SPEN, IKBKE,
DNMT1, FLNA, SYT9, IL3RA, FHL1, RPS6KA1, PDPK1, ABL1, SYT1, NF2, SYT3, CD2AP, DOK1, NTRK3, PRKD1, SH3KBP1, DNM2, TRPM7, SYT7, ABI1, GIT1, BTK, PECAM1, ARHGEF5, HSPG2,
KDM1A, RELB, INPP5D, CLCA2, DCC, LIG3, EXOSC8, PLXNB2, JAK1, INSR, NTRK2, IGSF8, PALS1, TP53BP2, FYN, ASAP1, RASA1, PRKCD, PKN2, PTK2, CLCA1, DST, NFKBIA, GHR, NOTCH1,
EIF4A1, BLNK, PRKAR1A, ICAM1, FLT1, TNS1, VAV3, SH3PXD2A, CERT1, MST1R, POT1, MTA2, KDR, EXOSC4, SHANK3, SHC1, SHB, CDK9, CSDE1, SYNCRIP, CD4, FGR, HNRNPA2B1, SRC, SRPK2,
ERBB2, MTREX, NFKB2, DAPP1, BARX1, RCOR1, INPPL1, MAPK8, PPFIA4, BAHD1, ARHGEF2, SYK, G3BP2, CTTN, SH2D3C, YES1, MAP4K1, FGFR2, PIK3R2, VAV1, LCP2, RPA1, PLD2, NFAT5, PLEKHF2,
AMOT, A1CF, GSK3B, ZEB2, PDGFRB, LIFR, MPP1, BCAR3, DMPK, SGK3, SH3BP2, SIX3, MAPK3, SH2D3A, PTPRJ, FGFR4, GTF2H1, NFATC1, PABPC1, SYT4, AMOTL2, MAPK14, RET, GAB2, HSP90AA1,
ANOS1, MAPKAPK5, ARHGAP32, SYT2, SDF4, SRPK3, DYRK1B, ZYX, EPOR, LIMS1, EFS, LTK, DGKZ, DDR1, RYR1, AKT1, BCR, ELAVL1, HNRNPH1, MYLK, SPTBN1, SGK1, NCAM1, MAPK6, PUF60,
CHD7, STAT3, CD22, MAP3K14, CDK2, TERF1, HNRNPD, PRKX, EXOSC6, NUCLEOLIN, EPHB2, DOCK1, FN1, PPP1R12A, SYT11, LRRK2, DDX18, WAS, PTK2B, MYO7A, TARDBP, SFPQ, EXOSC1, CD28, ASB10,
HCK, FER, PEAK1, PAK1, CAMK2A, SH2D4A, YBX1, NUAK1, RPS6KB1, EPHA8, WASL, HLCS, RPA2, TNK2, TNS3, DAB1, NCK1, AXL, CRKL, GRB2, SH3GLB1, AGAP2, SH2D2A, AJUBA, CBL,
LCK, ASAP2, SOS1, FGD1, PRKACA, FRS2, PIK3R1, SH2B3, RPA3, MET, PTBP1, NOSTRIN, CSNK2A1, LMO4, JAK2, AURKA, CHD4, MAPK1, GRAP, ERBB3, SHANK2, FGFR1, SMURF1, CTTNBP2, PLCG2,
ERBB4, U2AF2, FLNC, HNRNPA1, CRK, ANKZF1, CAPN11, TP63, PLD1, PRKCA, UBASH3B, NTRK1, LATS2, SHANK1, DDX17, PDGFRA, TJP1, PLXNB1, PTPRF, ZMYM4, NEDD9, FCGR2C, EXOSC7, TRPC3, TNK1,
PLCG1, POLR2L, ITK, KIT, MOK, ZAP70, HLA-A, ACTN1, ARHGEF11
